Organism: Homo sapiens
Source: Enrichr library PhenGenI Association 2021
Set type: genes mapped to variants associated with a trait
Resource: https://www.ncbi.nlm.nih.gov/gap/phegeni

Genes (315):
CCNH, THBS2, ALDH1L1-AS2, NXT1, HMGB1P18, VGLL4, ARL2BPP4, SCAI, SNRPEP3, ZNF608, SLC25A5P8, SLC29A3, HTR1A, MIR125B2, ANKH, RNA5SP32, RPL19P11, CLDN20, HPRT1P2, RPS6P12, LOC101927998, LRRC7, RPL21P14, EPS8L3, RPL12P11,
LINC00536, LINC01018, PCDH9, NXPH1, NPBWR1, HMGB1P26, HOMER3, NPVF, FNBP1P2, CACYBPP2, LOC101928627, FIBIN, OTX2P1, F9, CASC18, MSMO1, CNN2P6, KCNH8, PLK2, INMT, TSHZ3, RNA5SP309, MIR378C, ZFP36L2, SETD5,
NRG3, FSAF1, NT5DC1, ZFAND3, LRRC4C, CRHR2, RPL15P22, MN1, SNORD3F, AGBL1, LOC101928046, EI24P5, C5orf67, MRPS22, PLCE1, RNA5SP349, NIBAN1, RPL26P13, HHLA2, ANK2, RAD23BP1, TCP1P2, RNA5SP257, SOHLH2, CPS1,
GALNT13, ZNF536, SCP2D1, RNA5SP173, LOC100130331, SLC16A7, NAMPT, NOX3, IFNGR2, KRT28, CHRM3, GPATCH11P1, ADAM10, LINC02027, LINC00424, ZP4, ARHGEF26-AS1, SMOC2, RPL18AP17, MIR646HG, CKS2, GALNT2, LOC102724109, SHISA6, LOC90768,
TMEM144, RPL11P2, ASS1P12, NCKAP5, MBOAT1, LOC101927121, TNFSF8, CFI, NTM, CTNNA2, CERS6, TRRAP, ACBD6, PCBP3, TRI-TAT2-1, LINC00845, PGAM1P1, FADS1, EPHB2, GALNTL6, CCDC169-SOHLH2, SNX19, NEK4P1, SLC24A3, ISX,
ITPR1, SLC6A12, RPL17P45, LINC03041, DDX10P1, ACTBP2, MINDY2, FSTL4, HAUS2, SLC5A12, TAMM41, UBXN11, AOPEP, VWA8, CHCHD4P2, TRPS1, C11orf87, RPL36P14, C1orf198, RPS2P34, DOCK5, EXPH5, RPL41P1, TNRC6B, TMEM161B,
SLC22A23, LPP, PHGDH, COX6A1, GAR1, PPARG, CAPN9, TRE-TTC2-1, ASB7, SNX29, IGF1, TRIAP1, CTH, LRRTM4, CSF1, LINC01182, RPL18P7, RNA5SP79, RNU7-2P, FGGY, SMARCE1P4, TSEN15, LINC00635, UBA52P1, GNPATP,
LINC00330, NPAS3, KRT42P, OSTF1, MIR5702, TAOK3, ARHGEF7, LOC728755, CAPZB, EIF3H, CSMD1, BCL2, MYT1L-AS1, SRPK2, ISCA1P1, ATG5, HNRNPA1P74, RPL17P12, COL10A1, UBE2N, NSUN2, BCL11A, SMIM21, EIPR1, TOX,
CBLN2, PGBD3P1, ADCY8, SNRPCP19, LINC01584, CCDC71L, MIR548AE1, BCAT1, TMEM215, LINC01250, APOOP5, RPA2P2, EIF2AK2, ARHGAP40, HELZ, RNA5SP478, HMGB1P29, GPA33, TNC, EIF1, AP3B1, LPAR3, BIN1, KC6, HMGB3P23,
KCNQ1, NAT2, SLC19A1, NAP1L4P3, ZNF286B, PDZRN3, SNAPC4, LARGE-AS1, C12orf75, CYP24A1, ZNF516, BFSP2, TAFA2, LOC101927421, TRAF3IP2, RSL24D1, ZNF646P1, SLC32A1, PAK2, FEN1, CCDC88A, FGF9, DDX10, PFKP, ADH5P2,
TMEM26, LOC642696, UNC5C, FBXL17, ZNF444P1, CYP27C1, LIPC, SMIM2-AS1, PITRM1, MTNR1B, ANK1, PRRC1, GTSCR1, CLSTN2, LINC00290, LOC646736, ASAP1-IT1, ZDHHC20P4, CYCS, LINC00550, RXFP1, MICOS10, INSYN1, PRKN, DMGDH,
PLCXD3, CACNA1D, KCTD12, BNC2, CCDC88C, RPL7P45, SLTM, FYN, RPS23P3, MFSD8, PARP11, CCNG1, CASP3P1, RPRM, PTPRT, GLRX3, GP2, MGAT5, CTXN3, ATP6V1G1P7, RPL26P25, CRACR2A, GCKR, LINC01215, LINC00261,
LINC00558, MRPL57P6, IRS1, LOC100506834, PFDN4, SEZ6L, TXNP2, ALK, CENPC, SPAG16, C1orf21, LOC100128714, GNG5P5, IKZF2, LMO7DN

Set: Insulin Resistance
